Organism: Mus musculus
Source: miEAA, GO Annotations indirect mature

microRNAs (11):
- mmu-miR-150-5p
- mmu-miR-290a-5p
- mmu-miR-292a-5p
- mmu-miR-301b-3p
- mmu-miR-3083-5p
- mmu-miR-3110-5p
- mmu-miR-484
- mmu-miR-5123
- mmu-miR-5125
- mmu-miR-5127
- mmu-miR-762

microRNA set: gene expression involved in extracellular matrix organization (GO:1901148)
